Kinase: CDC7 (cell division cycle 7)
Organism: Homo sapiens
Source: KEA3, PIPs library
Content: binding partners predicted by PIPs

Interacting proteins (136):
- AATF (apoptosis antagonizing transcription factor)
- AKAP8 (A-kinase anchoring protein 8)
- BAZ1B (bromodomain adjacent to zinc finger domain 1B)
- BCAR1 (BCAR1 scaffold protein, Cas family member)
- BCL2 (BCL2 apoptosis regulator)
- BID (BH3 interacting domain death agonist)
- BIRC5 (baculoviral IAP repeat containing 5)
- BMP7 (bone morphogenetic protein 7)
- CAD (carbamoyl-phosphate synthetase 2, aspartate transcarbamylase, and dihydroorotase)
- CASP3 (caspase 3)
- CASP6 (caspase 6)
- CCNA2 (cyclin A2)
- CCNB2 (cyclin B2)
- CCND1 (cyclin D1)
- CCND2 (cyclin D2)
- CCNE1 (cyclin E1)
- CCNF (cyclin F)
- CCNH (cyclin H)
- CDC25A (cell division cycle 25A)
- CDC37 (cell division cycle 37, HSP90 cochaperone)
- CDC6 (cell division cycle 6)
- CDK2 (cyclin dependent kinase 2)
- CDK4 (cyclin dependent kinase 4)
- CDK6 (cyclin dependent kinase 6)
- CDK7 (cyclin dependent kinase 7)
- CDKN1A (cyclin dependent kinase inhibitor 1A)
- CDKN1B (cyclin dependent kinase inhibitor 1B)
- CDKN3 (cyclin dependent kinase inhibitor 3)
- CEBPA (CCAAT enhancer binding protein alpha)
- CGA (glycoprotein hormones, alpha polypeptide)
- CHAF1B (chromatin assembly factor 1 subunit B)
- CHEK2 (checkpoint kinase 2)
- COIL (coilin)
- COPB2 (coat protein complex I subunit beta 2)
- CORO1C (coronin 1C)
- CPSF1 (cleavage and polyadenylation specific factor 1)
- CSF1R (colony stimulating factor 1 receptor)
- CSTF2T (cleavage stimulation factor subunit 2 tau variant)
- DBF4 (DBF4-CDC7 kinase regulatory subunit)
- DDX46 (DEAD-box helicase 46)
- DGKD (diacylglycerol kinase delta)
- EPHB1 (EPH receptor B1)
- EPHB2 (EPH receptor B2)
- ERF (ETS2 repressor factor)
- ESPL1 (extra spindle pole bodies like 1, separase)
- ETS1 (ETS proto-oncogene 1, transcription factor)
- FARSA (phenylalanyl-tRNA synthetase subunit alpha)
- FEN1 (flap structure-specific endonuclease 1)
- FKBP5 (FKBP prolyl isomerase 5)
- FLT1 (fms related receptor tyrosine kinase 1)
- FZR1 (fizzy and cell division cycle 20 related 1)
- GEMIN5 (gem nuclear organelle associated protein 5)
- GRAP (GRB2 related adaptor protein)
- GSR (glutathione-disulfide reductase)
- GTF2B (general transcription factor IIB)
- H1-5 (H1.5 linker histone, cluster member)
- H3C1 (H3 clustered histone 1)
- HCLS1 (hematopoietic cell-specific Lyn substrate 1)
- HDAC2 (histone deacetylase 2)
- HDAC3 (histone deacetylase 3)
- HIRA (histone cell cycle regulator)
- HMGN1 (high mobility group nucleosome binding domain 1)
- HMGN2 (high mobility group nucleosomal binding domain 2)
- HNRNPM (heterogeneous nuclear ribonucleoprotein M)
- HSF1 (heat shock transcription factor 1)
- ID3 (inhibitor of DNA binding 3)
- IFNGR1 (interferon gamma receptor 1)
- JAK2 (Janus kinase 2)
- KIT (KIT proto-oncogene, receptor tyrosine kinase)
- LYPD3 (LY6/PLAUR domain containing 3)
- MAP2K3 (mitogen-activated protein kinase kinase 3)
- MAX (MYC associated transcriptional regulator X)
- MCM2 (minichromosome maintenance complex component 2)
- MCM3 (minichromosome maintenance complex component 3)
- MCM4 (minichromosome maintenance complex component 4)
- MCM5 (minichromosome maintenance complex component 5)
- MCM6 (minichromosome maintenance complex component 6)
- MCM7 (minichromosome maintenance complex component 7)
- MED14 (mediator complex subunit 14)
- MLH1 (mutL homolog 1)
- MTF1 (metal regulatory transcription factor 1)
- MYBL2 (MYB proto-oncogene like 2)
- NFYA (nuclear transcription factor Y subunit alpha)
- NPM1 (nucleophosmin 1)
- NUSAP1 (nucleolar and spindle associated protein 1)
- ORC1 (origin recognition complex subunit 1)
- ORC2 (origin recognition complex subunit 2)
- ORC6 (origin recognition complex subunit 6)
- PABPC1 (poly(A) binding protein cytoplasmic 1)
- PDGFRB (platelet derived growth factor receptor beta)
- PHB2 (prohibitin 2)
- PHC2 (polyhomeotic homolog 2)
- PIK3CG (phosphatidylinositol-4,5-bisphosphate 3-kinase catalytic subunit gamma)
- PKMYT1 (protein kinase, membrane associated tyrosine/threonine 1)
- PLK1 (polo like kinase 1)
- PLK4 (polo like kinase 4)
- POLA1 (DNA polymerase alpha 1, catalytic subunit)
- POLD1 (DNA polymerase delta 1, catalytic subunit)
- POLR2A (RNA polymerase II subunit A)
- PRKCE (protein kinase C epsilon)
- PTMA (prothymosin alpha)
- PTPN2 (protein tyrosine phosphatase non-receptor type 2)
- PWP1 (PWP1 homolog, endonuclein)
- RASA3 (RAS p21 protein activator 3)
- RB1 (RB transcriptional corepressor 1)
- RBL1 (RB transcriptional corepressor like 1)
- RBL2 (RB transcriptional corepressor like 2)
- RBM15 (RNA binding motif protein 15)
- RERE (arginine-glutamic acid dipeptide repeats)
- RPA2 (replication protein A2)
- SF1 (splicing factor 1)
- SLC4A3 (solute carrier family 4 member 3)
- SMAD2 (SMAD family member 2)
- SPTA1 (spectrin alpha, erythrocytic 1)
- SRSF1 (serine and arginine rich splicing factor 1)
- SRSF6 (serine and arginine rich splicing factor 6)
- STAT1 (signal transducer and activator of transcription 1)
- STK3 (serine/threonine kinase 3)
- STRN3 (striatin 3)
- TAL1 (TAL bHLH transcription factor 1, erythroid differentiation factor)
- TAOK3 (TAO kinase 3)
- TCEA1 (transcription elongation factor A1)
- TP73 (tumor protein p73)
- TPR (translocated promoter region, nuclear basket protein)
- TSPYL2 (TSPY like 2)
- TUBA4A (tubulin alpha 4a)
- UBE2A (ubiquitin conjugating enzyme E2 A)
- UBTF (upstream binding transcription factor)
- USP34 (ubiquitin specific peptidase 34)
- USP47 (ubiquitin specific peptidase 47)
- VASP (vasodilator stimulated phosphoprotein)
- WAS (WASP actin nucleation promoting factor)
- WEE1 (WEE1 G2 checkpoint kinase)
- YBX3 (Y-box binding protein 3)
- ZAP70 (zeta chain of T cell receptor associated protein kinase 70)
- ZBTB21 (zinc finger and BTB domain containing 21)
